# Mitochondrial non-syndromic sensorineural deafness ORPHA:90641

Organism: Homo sapiens
Source: Enrichr library Orphanet Augmented 2021
Set type: genes associated with a disease
Resource: http://www.orphadata.org/

Genes (108):
- ARHGAP33 (Rho GTPase activating protein 33)
- ATAT1 (alpha tubulin acetyltransferase 1)
- ATIC (5-aminoimidazole-4-carboxamide ribonucleotide formyltransferase/IMP cyclohydrolase)
- ATN1 (atrophin 1)
- ATXN2L (ataxin 2 like)
- BANF1 (barrier to autointegration nuclear assembly factor 1)
- CALM3 (calmodulin 3)
- CHERP (calcium homeostasis endoplasmic reticulum protein)
- CHTOP (chromatin target of PRMT1)
- COPS7B (COP9 signalosome subunit 7B)
- CPSF7 (cleavage and polyadenylation specific factor 7)
- CS (citrate synthase)
- DBF4B (DBF4B-CDC7 kinase regulatory subunit)
- DDX39B (DExD-box helicase 39B)
- DHX30 (DExH-box helicase 30)
- DHX33 (DEAH-box helicase 33)
- EDC3 (enhancer of mRNA decapping 3)
- ENTREP3 (endosomal transmembrane epsin interactor 3)
- ERAL1 (Era like 12S mitochondrial rRNA chaperone 1)
- EWSR1 (EWS RNA binding protein 1)
- EXOSC10 (exosome component 10)
- FUS (FUS DNA/RNA binding protein)
- GOT2 (glutamic-oxaloacetic transaminase 2)
- GTPBP3 (GTP binding protein 3, mitochondrial)
- HCN3 (hyperpolarization activated cyclic nucleotide gated potassium channel 3)
- HIRIP3 (HIRA interacting protein 3)
- HNRNPA0 (heterogeneous nuclear ribonucleoprotein A0)
- HNRNPA2B1 (heterogeneous nuclear ribonucleoprotein A2/B1)
- HNRNPA3 (heterogeneous nuclear ribonucleoprotein A3)
- HNRNPD (heterogeneous nuclear ribonucleoprotein D)
- HNRNPDL (heterogeneous nuclear ribonucleoprotein D like)
- HNRNPH3 (heterogeneous nuclear ribonucleoprotein H3)
- HNRNPM (heterogeneous nuclear ribonucleoprotein M)
- HNRNPUL2 (heterogeneous nuclear ribonucleoprotein U like 2)
- HSP90AB1 (heat shock protein 90 alpha family class B member 1)
- ILF3 (interleukin enhancer binding factor 3)
- IPO9 (importin 9)
- KAT2A (lysine acetyltransferase 2A)
- KHDRBS1 (KH RNA binding domain containing, signal transduction associated 1)
- LAS1L (LAS1 like ribosome biogenesis factor)
- MATCAP1 (microtubule associated tyrosine carboxypeptidase 1)
- MLF2 (myeloid leukemia factor 2)
- MLST8 (MTOR associated protein MLST8)
- MRPL12 (mitochondrial ribosomal protein L12)
- MT-CO1 (mitochondrially encoded cytochrome c oxidase I)
- MT-ND4 (mitochondrially encoded NADH dehydrogenase 4)
- MT-RNR1 (mitochondrially encoded 12S RNA)
- MT-TH (mitochondrially encoded tRNA histidine)
- MT-TS1 (mitochondrially encoded tRNA serine 1 (UCN))
- MTATP6P1 (MT-ATP6 pseudogene 1)
- MTND2P28 (MT-ND2 pseudogene 28)
- NAA40 (N-alpha-acetyltransferase 40, NatD catalytic subunit)
- NCBP2 (nuclear cap binding protein subunit 2)
- NONO (non-POU domain containing octamer binding)
- NUDC (nuclear distribution C, dynein complex regulator)
- PABPN1 (poly(A) binding protein nuclear 1)
- PCBP2 (poly(rC) binding protein 2)
- PDXP (pyridoxal phosphatase)
- PNN (pinin, desmosome associated protein)
- POM121 (POM121 transmembrane nucleoporin)
- POM121C (POM121 transmembrane nucleoporin C)
- POU3F4 (POU class 3 homeobox 4)
- PPP5C (protein phosphatase 5 catalytic subunit)
- PRCC (proline rich mitotic checkpoint control factor)
- PSMC5 (proteasome 26S subunit, ATPase 5)
- PSME3 (proteasome activator subunit 3)
- PTGES3 (prostaglandin E synthase 3)
- RBBP4 (RB binding protein 4, chromatin remodeling factor)
- RNF26 (ring finger protein 26)
- RNPS1 (RNA binding protein with serine rich domain 1)
- RPAP1 (RNA polymerase II associated protein 1)
- SF1 (splicing factor 1)
- SF3B2 (splicing factor 3b subunit 2)
- SGTA (small glutamine rich tetratricopeptide repeat co-chaperone alpha)
- SLC25A23 (solute carrier family 25 member 23)
- SMARCD1 (SWI/SNF related BAF chromatin remodeling complex subunit D1)
- SMPD4 (sphingomyelin phosphodiesterase 4)
- SNRNP200 (small nuclear ribonucleoprotein U5 subunit 200)
- SNU13 (small nuclear ribonucleoprotein 13)
- SOX12 (SRY-box transcription factor 12)
- SREBF2 (sterol regulatory element binding transcription factor 2)
- SRP68 (signal recognition particle 68)
- SRRM2 (serine/arginine repetitive matrix 2)
- SRRT (serrate, RNA effector molecule)
- SSRP1 (structure specific recognition protein 1)
- SUGP2 (SURP and G-patch domain containing 2)
- TAF15 (TATA-box binding protein associated factor 15)
- TAF6 (TATA-box binding protein associated factor 6)
- TARDBP (TAR DNA binding protein)
- TEX14BP (testis expressed 14B, pseudogene)
- TFB1M (transcription factor B1, mitochondrial)
- THOP1 (thimet oligopeptidase 1)
- TMEM177 (transmembrane protein 177)
- TMEM201 (transmembrane protein 201)
- TNPO2 (transportin 2)
- TRAP1 (TNF receptor associated protein 1)
- TRMU (tRNA mitochondrial 2-thiouridylase)
- TUBB (tubulin beta class I)
- UBA1 (ubiquitin like modifier activating enzyme 1)
- UBAP2L (ubiquitin associated protein 2 like)
- UBE2G2 (ubiquitin conjugating enzyme E2 G2)
- UBE2V1 (ubiquitin conjugating enzyme E2 V1)
- UBQLN4 (ubiquilin 4)
- VPS4A (vacuolar protein sorting 4 homolog A)
- WBP11 (WW domain binding protein 11)
- YJEFN3 (YjeF N-terminal domain containing 3)
- ZMYM3 (zinc finger MYM-type containing 3)
- ZNF444 (zinc finger protein 444)
